Set: GOBP_NEGATIVE_REGULATION_OF_COLLAGEN_METABOLIC_PROCESS
Species: Mus musculus
Database: MSigDB 2026.2.Mm, GO biological process
Description: negative regulation of collagen metabolic process
Exact source: GO:0010713

Members (22):
- Fn1 (fibronectin 1)
- Nppc (natriuretic peptide type C)
- Nr1h4 (nuclear receptor subfamily 1, group H, member 4)
- Il10ra (interleukin 10 receptor, alpha)
- Klf15 (Kruppel-like transcription factor 15)
- Ppard (peroxisome proliferator activator receptor delta)
- Cst3 (cystatin C)
- Errfi1 (ERBB receptor feedback inhibitor 1)
- Pparg (peroxisome proliferator activated receptor gamma)
- Il10 (interleukin 10)
- Cyp7a1 (cytochrome P450, family 7, subfamily a, polypeptide 1)
- Il6 (interleukin 6)
- Rap1a (Rap1a member of RAS oncogene family)
- Ciita (class II transactivator)
- Ager (advanced glycosylation end product-specific receptor)
- Notch1 (notch 1)
- Emilin1 (elastin microfibril interfacer 1)
- Adora2b (adenosine A2b receptor)
- Rapgef3 (Rap guanine nucleotide exchange factor (GEF) 3)
- Got1 (glutamic-oxaloacetic transaminase 1, soluble)
- Cygb (cytoglobin)
- Il6ra (interleukin 6 receptor, alpha)
